microRNA set: RXRB
Species: Homo sapiens
Database: miEAA, NPInter mature

microRNAs (20):
hsa-miR-31-3p hsa-miR-101-3p hsa-miR-1827 hsa-miR-143-3p hsa-miR-548b-3p hsa-miR-650 hsa-miR-1972 hsa-miR-1224-3p hsa-miR-3127-5p hsa-miR-490-3p hsa-miR-548w hsa-miR-3190-5p hsa-miR-432-3p hsa-miR-671-3p hsa-miR-3153 hsa-miR-3173-3p hsa-miR-548j-5p hsa-miR-548k hsa-miR-644a hsa-miR-548c-3p
